Organism: Homo sapiens
Source: miEAA, MNDR precursor

microRNAs (4):
- hsa-mir-146a
- hsa-mir-223
- hsa-mir-424
- hsa-mir-582

microRNA set: Tuberculosis
